GO term: positive regulation of steroid metabolic process
Species: Homo sapiens
Database: Gene Ontology annotations
Description: Any process that activates or increases the frequency, rate or extent of the chemical reactions and pathways involving steroids.
Identifier: GO:0045940
Synonyms: positive regulation of steroid metabolism; up regulation of steroid metabolic process; up-regulation of steroid metabolic process; upregulation of steroid metabolic process
Parent terms: is a regulation of steroid metabolic process; is a positive regulation of lipid metabolic process
Regulates: positively regulates steroid metabolic process
Child terms with annotated genes: positive regulation of steroid biosynthetic process (32); positive regulation of cholesterol metabolic process (24)
Aspect: biological process
Evidence codes: IDA direct assay

Genes annotated directly (1):
- SCP2 (sterol carrier protein 2): involved in, IDA PMID:1703300

Further genes annotated to more specific terms (38):
- MIR182 (microRNA 182)
- MC2R (melanocortin 2 receptor)
- BMP6 (bone morphogenetic protein 6)
- ABCG4 (ATP binding cassette subfamily G member 4)
- CYP7A1 (cytochrome P450 family 7 subfamily A member 1)
- APOE (apolipoprotein E)
- STAR (steroidogenic acute regulatory protein)
- ADM (adrenomedullin)
- FGF1 (fibroblast growth factor 1)
- AGT (angiotensinogen)
- ABCG1 (ATP binding cassette subfamily G member 1)
- NR5A2 (nuclear receptor subfamily 5 group A member 2)
- CES1 (carboxylesterase 1)
- QKI (QKI, KH domain containing RNA binding)
- KPNB1 (karyopherin subunit beta 1)
- STARD4 (StAR related lipid transfer domain containing 4)
- APOA1 (apolipoprotein A1)
- GNAI1 (G protein subunit alpha i1)
- MIR96 (microRNA 96)
- SREBF2 (sterol regulatory element binding transcription factor 2)
- AGTR1 (angiotensin II receptor type 1)
- SREBF1 (sterol regulatory element binding transcription factor 1)
- PRKAA1 (protein kinase AMP-activated catalytic subunit alpha 1)
- DAB2 (DAB adaptor protein 2)
- TNF (tumor necrosis factor)
- LDLRAP1 (low density lipoprotein receptor adaptor protein 1)
- NR1D1 (nuclear receptor subfamily 1 group D member 1)
- WNT4 (Wnt family member 4)
- IFNG (interferon gamma)
- MAPK1 (mitogen-activated protein kinase 1)
- SCAP (SREBF chaperone)
- POMC (proopiomelanocortin)
- POR (cytochrome p450 oxidoreductase)
- FSHB (follicle stimulating hormone subunit beta)
- MBTPS2 (membrane bound transcription factor peptidase, site 2)
- PRKACA (protein kinase cAMP-activated catalytic subunit alpha)
- PAQR3 (progestin and adipoQ receptor family member 3)
- CGA (glycoprotein hormones, alpha polypeptide)
